microRNA set: CUL7
Species: Homo sapiens
Database: miEAA, miRTarBase mature

microRNAs (1):
hsa-miR-335-5p
